phosphoprotein binding
Macaca mulatta, Gene Ontology annotations

Binding to a phosphorylated protein.

Identifier: GO:0051219
Synonyms: phosphorylated protein binding
Parent terms: is a protein binding
Child terms with annotated genes: protein phosphorylated amino acid binding (59)
Aspect: molecular function
Evidence codes: IEA electronic annotation; ISS sequence or structural similarity

Genes annotated directly (1):
- LRP11 (LDL receptor related protein 11): enables, IEA; ISS

Genes annotated directly: enables, IEA (33):
UBASH3B, YWHAE, MEN1, CRMP1, PLAT, TBL2, PAFAH1B1, EPB41, SAG, IGF2R, THRAP3, ARR3, CBX4, YWHAB, TOX3, TRPV1, SNCA, MTOR, DPYSL3, TBK1, PKD2, APTX, MID2, DPYS, PHF6,
PIH1D1, RRAGA, GPRIN1, RB1, SRC, SFN, URI1, MID1

Further genes annotated to more specific terms (56):
ABL1, ABL2, BCAR3, BTRC, CBL, CBLB, CBLC, CRK, FBXW7, FGR, GRAP, GRAP2, GRB2, HCK, IRS1, LCK, LDLRAP1, LEO1, MAPK1, MAPK3, NCK2, NEDD4, PCIF1, PFN1, PIK3R1,
PIK3R2, PIK3R3, PIN1, PLCG2, PTPN11, PTPN3, PTPN5, PTPN6, RASA1, RTF1, SAMSN1, SCAF4, SCAF8, SH2D3A, SH2D3C, SH3BP2, SHB, SHC1, SHC3, SHD, SHE, SHF, SLA, SOCS3, STAP1,
SYK, VAV1, VAV2, YES1, YWHAZ, ZAP70
